MESP1 (mesoderm posterior bHLH transcription factor 1)
Homo sapiens, ChEA3 tissue library, lung

Content: genes co-expressed with the factor in samples of this tissue

Co-expressed genes (300):
PGP, GIP, MRPL12, SMKR1, ANTKMT, EMC6, RPS19, HOXD8, FAM131C, UBE2S, ASPHD1, FOXD4, PCBD1, NT5C, TEDC2, CISD3, BCL2L12, NAXE, SNRPA, SNF8, PAQR9, NPM3, MZT2B, CBX8, PXMP2,
SP9, MRPS34, ISOC2, MRPL23, HOXC9, UBE2T, CENPV, NDUFAF8, EMC9, C1orf35, AURKAIP1, MRPS16, NKX2-5, LAGE3, RPS16, RPS2, POP7, RPP25, ADISSP, ATP6V1E2, NME2, TMUB1, FIZ1, NOC4L, RHBDD3,
MRM1, C1orf122, SLC25A10, POLE4, STK32C, ECI1, FAM241B, CCNO, CGB2, PYCR3, PAGR1, ERI3, TRMT61A, EPOP, SLX9, PFDN6, TSEN34, CCDC34, DNPH1, EMC8, FANCG, NDUFB11, ALX1, SNRNP25, TYSND1,
CNFN, PDRG1, CLPSL2, OXLD1, SPSB2, COA4, NAA10, KMT5AP1, KAAG1, SSNA1, YDJC, NHP2, B9D1, FBL, CKS1B, RCCD1, PRMT1, CHCHD10, DDRGK1, FAM81A, UFSP1, MLST8, RP11-87C12.2, FBXL6, COX6A1,
INO80B-WBP1, PKMYT1, ZSWIM9, KRT10, TXNL4A, REEP4, NT5C3B, DHRS11, MRPS26, CDC6, TMEM79, CLTA, RP11-697E2.7, RNF126, RPS21, C1QBP, TRAIP, SLC5A6, POC1A, MCRIP2, TWNK, RP13-395E19.2, CH17-39B16.5, H1-10, POLR2J,
DOHH, MRPS12, SLC25A11, JOSD2, RPL12P40, TRAP1, MRGBP, ALKBH2, C8orf82, CCDC106, SDF2L1, PRELID1, MZT2A, SLC33A2, SLC16A13, SRSF9, MRPL51, ARL6IP4, ZNF593, CHCHD1, CPTP, PUS1, PDF, C19orf81, STOML2,
COASY, CCDC137, MACROD1, MYBL2, PRAMEF17, NAT14, FOXL2, VAX2, GAPDH, PTDSS2, ALYREF, BOLA1, COPRS, RP11-1198D22.1, RPS5, RITA1, ETV4, MYPOP, MTND5P27, UNKL, MRPS15, POLD1, B4GALNT1, NFKBIB, DDX27,
STRA13, THEM6, AL928654.7, BRME1, AIFM2, ZFTRAF1, MRPL24, ADCK5, TEDC1, PIGU, UQCRFS1, REXO4, METTL25B, TSACC, PGLS, ZNF48, TP53I13, TMEM121, ZNF787, FAM43B, GLRX2, NRG2, MRPL38, KIF22, ISL2,
LONP1, CDT1, GFER, TLCD1, IER5L, PTMS, LSM4, EIF3K, GATA4, PAFAH1B3, TK1, UQCC6, CTPS1, CYC1, E2F1, CDK5, KRT81, PPP1R3F, CCDC51, B4GALT7, MNX1, HAGHL, DDX54, CCDC61, CDCA3,
TARBP2, KIFC1, GCSH, SOX12, SURF2, RPL18, KREMEN2, ZNF775, DYNC2I2, HNRNPAB, PMVK, TOP1MT, EMD, GTF2H4, RMI2, MRPL53, NR0B1, RP11-315D16.2, HJURP, FKBP4, DSCC1, RRP9, SNRPB, ENO3, COMMD4,
NME4, LIG1, NUP62, RP11-603B24.1, DCTPP1, SLC4A2, FLYWCH2, SNORC, MXD3, TMEM11, PAM16, SFXN4, ZDHHC12, PPP1R35, CTXN1, ALG8, SHARPIN, DECR2, HSF1, SPR, RTN4IP1, DUS1L, BAX, DBNDD1, ZMYND19,
ADRM1, SLC45A1, SMYD5, BCAT2, MELK, HDHD3, GBX2, PAQR4, CENPM, PTGES2, TUBG1, HOXA10, PTRHD1, PREB, ZNF653, UBE2I, BRAT1, RFC5, MDH2, C1QL4, GPS1, MRPL52, APRT, LSM2, TSFM
